Transcription factor: POU2F1 (POU class 2 homeobox 1)
Species: Homo sapiens
Database: ChEA3 tissue library, other lower GI
Content: genes co-expressed with the factor in samples of this tissue

Co-expressed genes (300):
ATF7IP, ZNF644, ZNF518B, ZNF148, RIF1, CAND1, MIB1, STAG1, PGAP1, ARID2, N4BP2, TBL1XR1, RLIM, LRP6, RLF, ZZZ3, USP37, AQR, PPIP5K2, LNPEP, MED13, TOGARAM1, ATP7A, KLHL11, SPRED1,
RO60, KNTC1, TOPBP1, SNX13, DNM3, BRWD1, POLA1, CCDC88A, RC3H1, PTPN4, KLHL15, RICTOR, CHML, DICER1, ZNF594, NHLRC2, ANKRD50, BMPR1A, ZBTB37, DCP2, SP3, XPO4, BRWD3, CLASP2, UBE3A,
ZNF678, LIN7C, MATR3, ZNF484, RBL1, SP4, PHF3, UBR3, EPC2, ACAP2, ZNF451, SMAD5, MSH6, RTTN, ZNF638, ZYG11B, RNF169, FER, REST, MGA, QSER1, PTBP2, DYRK1A, ARHGAP5, ACVR2B,
ZDBF2, SMAD4, PYGO1, CHD1, ZBTB44, RP11-536C10.3, PDS5A, RBM12, PTAR1, HACE1, PCM1, HECTD1, LATS1, SMCHD1, ZFX, AHCTF1, ZGRF1, RAB3GAP2, ZNF780B, WDR36, BRAF, SENP6, INPP5F, STAG2, MRPS30,
WAPL, RNGTT, FBXL4, LIN54, ZBED6, FANCM, SPAST, OTULIN, PHC3, PHIP, PIK3C2A, ADGRL3, LTN1, UBR1, SMARCAD1, TAS2R19, ARL5B, ICE1, VMA21, CDK6, IPO11, SAMTOR, TPR, AKAP11, MKLN1,
TRIP11, ZBTB41, TET2, ZNF207, NUP155, ZMYM2, ZFYVE9, NCBP1, RBM27, TRIM33, DMXL1, CLOCK, BMPR2, MALT1, ARL5A, APAF1, ZNF12, TAS2R31, GAS2L3, UBA6, DZIP3, DOP1A, MSH2, WNK3, G3BP1,
BLTP1, ASH1L, NAA25, SMARCA5, SCAF8, NUP133, HECTD2, CASD1, PRDM5, PIAS2, NEDD1, DYNC2H1, RBM12B, RAPGEF6, TOP2B, FRS2, GMPS, PPP6R3, PIK3CA, G2E3, LNPK, TET1, ZNF354C, FUBP1, MON2,
GPAM, ATAD2B, ZNF776, PPP1R12A, CEP85L, ZC3H11A, MEX3C, CRYBG3, TPP2, GPSM2, PIK3C3, ZNF780A, ZNF81, ERCC6, DENND4C, NF1, TMEM106B, ATF2, DNA2, JMJD1C, RASA1, SKIC3, RALGAPA1, ZNF134, KLF12,
USP24, RAP2A, OSBPL8, PCNX4, ZNF260, ZFP62, PUS7L, ST6GALNAC3, TAS2R15P, FBXO30, TRIM23, TNPO1, TRPM7, CAPN7, ZNF286A, ZFR, CENPI, RBM26, PEG3, HNRNPLL, NUP205, ITCH, USP33, USP34, SCAF11,
ATP11C, CPSF6, ZNF510, TASOR, AC092881.1, PHF20L1, MED23, BLTP3B, ASPM, RAD21, ALG10B, HAUS6, FIGNL1, LIFR, ZNF184, NUP58, TAS2R64P, NCOA2, ZFP1, APC, GPR180, MLH3, RB1CC1, RPS6KC1, TRAPPC11,
RANBP2, TAF2, NDC1, ICE2, ZMYM4, EVI5, ERCC6L2, DCLRE1A, MRPL42, ZC3H11D, CAMSAP2, MAB21L3, HCFC2, ZNF141, ZNF17, NPAT, SLC35F5, MCM8, NLGN1, RAPGEF2, CACUL1, NRIP1, TMED8, FGD6, GPBP1,
SBNO1, ASF1A, BCLAF1, CPSF2, DIS3, TMEM168, MARCHF7, CSDE1, ZNF254, ATE1, STOX2, MPDZ, PLEKHA8, ANAPC1, STRN, ATRX, HLTF, FEM1B, KPNA4, NIPBL, ERBIN, LEMD3, CBX5, HACD3, AGPS
